Gene set: PMC7691587 F3
Species: Homo sapiens
Database: Enrichr library PFOCR Pathways 2023
Study: PMC7691587
Set type: genes read from a pathway figure of a published paper
Resource: https://pfocr.wikipathways.org/

Genes (24):
BAD, MMP2, CMTM2, MMP9, STAT3, CDK4, EGFR, CDH2, IL6R, CCR4, MYC, BAX, MET, CMTM7, CMTM5, CDH1, BCL2, HGF, CMTM6, EGF, CDK6, CMTM3, CMTM2B, CMTM8
